Trichonephila inaurata madagascariensis: curated Gene Ontology annotations
Source: UniProt-GOA
Evidence codes: ISS sequence or structural similarity

chloride ion binding (molecular function, GO:0031404)
- hc-b (Tyrosinase copper-binding domain-containing protein): enables, ISS
- hc-a (Tyrosinase copper-binding domain-containing protein): enables, ISS
- hc-g (Tyrosinase copper-binding domain-containing protein): enables, ISS
- hc-f (Tyrosinase copper-binding domain-containing protein): enables, ISS
- hc-e (Tyrosinase copper-binding domain-containing protein): enables, ISS
- hc-d (Tyrosinase copper-binding domain-containing protein): enables, ISS

copper ion binding (molecular function, GO:0005507)
- hc-b: enables, ISS
- hc-a: enables, ISS
- hc-g: enables, ISS
- hc-f: enables, ISS
- hc-e: enables, ISS
- hc-d: enables, ISS
